Trazodone hydrochloride
Homo sapiens, DSigDB

Evidence: PubChem bioassay activity

Targets (6):
- GFER (growth factor, augmenter of liver regeneration)
- ABCB1 (ATP binding cassette subfamily B member 1)
- DRD2 (dopamine receptor D2)
- NFE2L2 (NFE2 like bZIP transcription factor 2): Ratio Potency (uM) 52.4314 uM
- KCNH2 (potassium voltage-gated channel subfamily H member 2): Potency 6.3096 uM
- DRD3 (dopamine receptor D3)
